Organism: Mus musculus
Source: TFLink, small- and large-scale evidence

Targets (18):
- Sftpa1 (surfactant associated protein A1)
- Eln (elastin)
- Adra2b (adrenergic receptor, alpha 2b)
- Igfbp5 (insulin-like growth factor binding protein 5)
- Lin9 (lin-9 DREAM MuvB core complex component)
- Uchl1 (ubiquitin carboxy-terminal hydrolase L1)
- Adora2b (adenosine A2b receptor)
- Col5a2 (collagen, type V, alpha 2)
- Pou5f1 (POU domain, class 5, transcription factor 1)
- Ccna1 (cyclin A1)
- Mip (major intrinsic protein of lens fiber)
- Fgf4 (fibroblast growth factor 4)
- Lox (lysyl oxidase)
- Erbb2 (erb-b2 receptor tyrosine kinase 2)
- Pla2g4a (phospholipase A2, group IVA (cytosolic, calcium-dependent))
- Col1a1 (collagen, type I, alpha 1)
- Rfx2 (regulatory factor X, 2 (influences HLA class II expression))
- Prrc2a (proline-rich coiled-coil 2A)

Transcription factor: Mybl2 (Myb proto-oncogene like 2)
